Macular Degeneration, Age-Related, 1
Homo sapiens, Harmonizome dataset CTD Gene-Disease Associations

Link: http://ctdbase.org/detail.go?type=disease&acc=MESH:C566411
Set type: disease
Association: gene-disease associations by manual literature curation
Measurement: association by literature curation

Genes (9):
CFB, APOE, CX3CR1, CFHR3, CFHR1, HMCN1, TLR3, PLEKHA1, C2
